Set: MP_DECREASED_LANGERHANS_CELL_NUMBER
Species: Mus musculus
Database: MSigDB 2026.2.Mm, Mammalian Phenotype Ontology
Description: reduction in the number of stellate dendritic cells of myeloid origin, that appear clear on light microscopy and has a dark-staining, indented nucleus and characteristic inclusions (Birbeck granules) in the cytoplasm; Langerhans cells are found principally in the stratum spinosum of the epidermis, but they also occur in other stratified epithelia and have been identified in the lung, lymph nodes, spleen, and thymus
Exact source: MP:0008119

Members (10):
Cd207 Il34 Hbs1l Itgb6 Tgfb1 Csf1r Runx3 Csf1 Tnfsf11 Mgl2
